GO term: growth hormone receptor signaling pathway via JAK-STAT
Species: Macaca mulatta
Database: Gene Ontology annotations
Description: The process in which STAT proteins (Signal Transducers and Activators of Transcription) are activated by members of the JAK (janus activated kinase) family of tyrosine kinases, following the binding of physiological ligands to the growth hormone receptor. Once activated, STATs dimerize and translocate to the nucleus and modulate the expression of target genes.
Identifier: GO:0060397
Synonyms: JAK-STAT cascade involved in growth hormone signalling pathway
Parent terms: is a growth hormone receptor signaling pathway
Aspect: biological process
Evidence codes: IBA biological aspect of ancestor; IEA electronic annotation

Genes annotated directly (4):
- STAT6 (signal transducer and activator of transcription 6): involved in, IBA
- JAK1 (Janus kinase 1): involved in, IEA; IBA
- JAK3 (Janus kinase 3): involved in, IBA
- TYK2 (tyrosine kinase 2): involved in, IEA; IBA

Genes annotated directly: involved in, IBA; IEA (5):
- LOC114669853
- STAT5B (signal transducer and activator of transcription 5B)
- STAT5A (signal transducer and activator of transcription 5A)
- STAT3 (signal transducer and activator of transcription 3)
- JAK2 (Janus kinase 2)
